Hypoplasia of the olfactory bulb
Homo sapiens, Human Phenotype Ontology gene annotations

Underdevelopment of the olfactory bulb.

Identifier: HP:0040326
Synonyms: Hypoplasia of olfactory bulb; Hypoplastic olfactory bulb
Parent terms: is a Aplasia/Hypoplasia involving the central nervous system; is a Abnormal morphology of the olfactory bulb

Genes with this phenotype in their diseases (8):
- FOXP2 (forkhead box P2): 7q31 microdeletion syndrome (ORPHA:251061, occasional)
- GSX2 (GS homeobox 2): diencephalic-mesencephalic junction dysplasia syndrome 2 (OMIM:618646, 2/2)
- POU3F3 (POU class 3 homeobox 3): snijders blok-fisher syndrome (OMIM:618604, 1/11)
- SEMA3A (semaphorin 3A): hypogonadotropic hypogonadism 16 with or without anosmia (OMIM:614897, 2/3)
- SMCHD1 (structural maintenance of chromosomes flexible hinge domain containing 1): Hyposmia-nasal and ocular hypoplasia-hypogonadotropic hypogonadism syndrome (ORPHA:2250, very frequent)
- TUBB3 (tubulin beta 3 class III): Cortical dysgenesis with pontocerebellar hypoplasia due to TUBB3 mutation (ORPHA:300570, occasional)
- WSB2 (WD repeat and SOCS box containing 2): Luo-Agrawal neurodevelopmental syndrome (OMIM:621552, 1/5)
- ZSWIM6 (zinc finger SWIM-type containing 6): Acromelic frontonasal dysplasia (ORPHA:1827, frequent)
